Organism: Homo sapiens
Source: Harmonizome dataset GO Biological Process Annotations 2023
Set type: biological process
Association: gene-biological process associations from curated gene annotations
Measurement: association by literature curation

Genes (16):
KIF20A, CHMP7, CHMP3, CEP55, PDCD6IP, CHMP5, VPS4A, CHMP6, CHMP2B, VPS4B, CHMP1B, CHMP1A, CHMP4C, MITD1, CHMP2A, CHMP4A

Gene set: midbody abscission
Link: http://amigo.geneontology.org/amigo/term/GO_0061952
